r6 part of rostral ventromedial reticular area
Mus musculus (genes given as human orthologs), Harmonizome dataset Allen Brain Atlas Adult Mouse Brain Tissue Gene Expression Profiles

Set type: tissue
Association: gene-tissue associations by differential expression of gene across tissues
Measurement: gene expression by in situ hybridization

High expression (1525):
ZNF189, CRBN, NACC1, RNF224, BYSL, SLC16A12, RTL3, GADD45GIP1, KPLCE, GORASP2, MYF5, PIN4, YJU2B, VN1R4, USP40, MITF, PSMA5, DUS4L, CLPTM1, JAK2, SNX30, NXPH2, BCL2L1, ACTR5, ALX1,
SYCE2, UCP3, MGAT4B, POLR2A, CMSS1, BPIFB4, COPS7B, SLC12A3, TUBB3, KPNA7, APOB, CDA, PYCR2, RHOT1, DIS3L, GALNT1, TMEM17, DCAF8, PKNOX2, SAE1, CYTH2, PPOX, SMURF1, OTOP1, FOXA3,
HSD17B14, PLEKHG4, CENPQ, KCNMB2, ZNF208, JUN, MAGED1, UMODL1, SLC16A6, SHQ1, CLPX, RPL23, EPPK1, NME4, IL33, DOK1, MKNK2, TRAT1, DNAL1, BANF2, MRPL54, MAPK9, CCDC8, PHOX2A, PKNOX1,
WASHC5, FBXO17, ALDH1A3, PGCKA1, LRP2, FBXO41, SPN, ZNF503, GPHB5, TGFBR3, AKAP3, ZNF622, GALC, C19orf18, SNN, CDC50B, NCS1, LETM2, DNASE1, ELAPOR2, MCAM, RPS27A, LOC730159, C10orf62, GTSE1,
IRAK1BP1, TTBK1, CCDC125, IL4I1, PCDHB1, GTF3C6, IL1B, HDAC10, GTF2E1, FAM228B, BORCS8, SDR42E1, PSKH1, PPP1R13B, PHB1, ABHD10, ATP5MJ, SMIM12, RAMP2, TMEM14C, HAUS2, TAS2R38, ISOC1, SH3RF3, ACSL3,
OCM, PCNX3, CEP95, BEND3, FBXL7, PGRMC2, ANKLE1, KCNH8, TMEM50A, USP48, MSH2, MSANTD3, CPXM1, CLASP1, PSAPL1, RAP1GAP, IFI16, ABAT, TJP3, TSHR, SEPTIN4, MED18, KLHL26, NRAP, RPL13A,
POPDC2, PRODH2, DDX27, DBNL, SNX27, PHYKPL, INHBC, MID1, HMX1, CHST6, NDST2, TNNI3K, DYNC1LI2, ELAVL1, NDUFV1, MYBL2, ZNF471, C16orf78, MAB21L2, TRMT13, AQP11, KLF7, TAFA5, SLC35F2, GSTP1,
TEX2, RNF222, DDB2, ARL5A, ERH, TLN1, MOSPD3, LTA4H, GRAMD2B, EIF4EBP3, RAB29, PITHD1, AGR2, SNAP29, SMPDL3B, ATOX1, FDFT1, OR1D2, UTP3, MRFAP1, MAP4K5, TRAF3, CD164L2, SPINT4, RIC3,
C19orf47, LOC100505478, AARSD1, DDX24, TNFSF18, MRGPRE, GAS2L3, ANKRD13D, TUBA3E, CCDC97, LIN9, PPP2R5D, SERINC3, PSME1, PARPBP, DCAF10, RNF14, ARHGEF1, REL, PDE8A, EHMT1, PPP2R5E, COXFA4, SHCBP1, JAML,
FASTK, KCTD5, SUGT1, PRPF18, HMX3, CYP7A1, RBM19, PFN1, ATP5PB, ZNF879, TFPI, CHM, SGPP1, TMEM54, EPHB4, SCPEP1, PHF2, DMTF1, PRRG4, NT5C3A, COA4, KGD4, STUB1, EMP2, CCDC110,
CCDC25, SPTSSA, LIMK2, CHCHD10, DNAAF19, HMGXB3, PSMC2, PTOV1, ZBTB6, FKBP3, TFB1M, KLF2, AGO3, SAMD15, ASNSD1, PIP5KL1, PRAF2, HNMT, ARL13A, SUFU, SYF2, TAF5L, STK38L, ELOC, HSPE1,
GPR45, PCYT1B, ACACA, NCKIPSD, LMOD2, SNRPD1, BBS5, LILRB3, SPATA7, PIK3AP1, ECHS1, AP1G1, RGS7, ENTPD6, HSPA12B, SCTR, FANCA, LCORL, KRT6B, RND1, EPRS1, NSDHL, IRGM, SPRYD4, SGCB,
PSMA8, SPOCK2, STRIP1, TRAF7, BPHL, UGCG, PSME3, HMGB4, CLCN6, SEMA4F, OMG, COPB2, VPS35L, SORD, KRCC1, SH3BGRL3, PSMD7, SAXO1, FSIP2, POT1, GSX2, RHOJ, KLHL15, RBBP5, TRMT10B,
APLP1, SHKBP1, FBXO44, P2RX4, PCDHGA2, PDCD6, GALNTL5, FECH, CREB3, MMP3, RTRAF, TMEM171, WDR89, PASK, C6orf136, EIF3J, ZNF341, PHLDA1, CARMIL2, SEM1, HPX, CAB39, MINDY1, RBM4B, SLC38A10,
ZFP3, FRMD4B, FAM162A, HERC6, FDPS, SURF1, QNG1, DHX34, MMEL1, CBX8, FIBIN, NACA, HMBOX1, NDE1, GGCT, UBE2N, CABP4, SCARB2, HGS, TBX15, GYS1, RAB3GAP2, ACSM4, IGF1, C12orf43,
ZCWPW1, FSHB, MOK, DMAC2L, OASL, SC5D, PLEKHS1, RSPH6A, UPK1B, BCAS3, PYROXD1, DAAM1, ZNF263, DAND5, PRDM5, EGF, IL22RA1, ZDHHC21, CCT5, UBE2A, FAM170B, FSIP1, MTFR1L, SEC16A, MICALL2,
SAMD12, PLSCR3, CAST, ISCA2, SLC25A11, SMG8, METTL21C, COPS7A, KBTBD11, UCK2, CTF1, LIMA1, CDKL1, IQSEC1, TMEM205, NFATC3, OR4B1, DEF8, OR10J5, ABCB8, ZNF280C, FAM209B, EIF3K, RPL28, BMP6,
CPTP, LMCD1, RWDD4, TMEM125, TPCN2, MGARP, ARHGAP42, MAD2L1, CREB3L3, ZFP91, BRAT1, CIB2, AARD, EML6, HS6ST2, ZSWIM7, TMCO4, SLC1A7, PSMB10, NUDT22, PAK1IP1, PSMC1, RBM38, ASPNAT, RNASE2,
CUL3, CC2D1B, FAN1, RTN4IP1, MCPH1, SPACA9, AKT1S1, EVI2B, TMEM169, PLA2G4A, HDAC11, PLEKHA8, SUSD2, SCN7A, IL6R, ANKRD44, PRPF3, MEA1, DRG2, LYZL6, NPC1L1, HSPA4L, ERAL1, KATNA1, DNAJC21,
NFE2L1, SFRP4, PAQR7, RANBP1, TSTD2, HEMK2, PSME3IP1, RER1, GPR82, ALKBH2, TUBA1B, SLAMF1, CUL5, UBR4, ATPAF2, ARHGAP12, DAPK3, PRDM10, TMEM43, SLU7, TOR2A, IP6K3, FCHO2, ITPR3, TRIM24,
C17orf67, RRAGC, ZNRD2, TSTD1, NDUFAF2, FAM221A, CUL4A, TMEM143, NDUFAF7, ETNK1, HDLBP, WDR18, ACTL7B, TAS2R4, TCTA, RELB, FAM163A, SLC12A7, PHGDH, CHMP3, S100A5, ACAT1, OR1M1, FRG1, FBXL15,
TAPBP, NFAT5, ADPRH, DCK, C1orf74, CMPK1, IFNG, EVX1, SRP68, RPS28, RNF6, PSMA7, PGC, CCDC92, SIGLEC8, SPMIP8, CCNE2, NR2E3, ARL2BP, ST6GALNAC4, COX6B1, TMEM63A, PCYOX1, CCS, NUP153,
TMEM192, AWAT1, CNN1, DYTN, SUCLA2, WDR1, PLAC8, MUC20, MYO6, PLIN4, NELFB, RMND5A, SNCG, PPP1R27, ZSCAN29, NRBP1, ENDOD1, DUSP2, RPL27A, SHANK2, UBA3, ENPP5, LUM, SLX9, UBE3C,
IL12RB1, TYW5, XRN2, CIDEB, WDR72, CUEDC2, SHE, PPCS, BTNL9, PIGP, BTK, DND1, METTL21A, PRKCI, STAMBPL1, SLC26A3, S100A10, SUPT6H, RYK, VSTM4, SLC39A13, SUMO1, GMNC, ZDHHC4, PPP2R3C,
CNOT6, APOO, ROMO1, MYO9B, GPR139, ANAPC2, CCT3, SUCLG1, COL19A1, ATL1, GAS2L1, SCN10A, MKI67, HNRNPAB, DCUN1D1, STX19, DAP3, UPF1, IMPG2, FASTKD3, ALDH9A1, TLX2, ZCCHC17, TMEM37, BPIFB1,
MBP, RNF13, TRPV1, GAB1, COL9A1, LRBA, CLUH, FGL2, ANLN, ECH1, TFE3, ZNF3, TBC1D8B, RBMX2, LY6G5C, SOAT2, TMC1, CNGA2, RASGRP3, COQ5, ZBTB21, GARNL3, MAPRE1, LPXN, ILRUN,
SCAPER, RAB39A, LYRM4, IFT172, JPT2, TAS2R39, NRG4, WNT3A, DPYSL2, CA2, ERICH3, SELP, BAIAP2L1, SMPD2, ASB5, VIPAS39, TMEM60, HOGA1, SLC17A2, TNFRSF14, CELA1, H1-2, UGT1A6, CCT4, NHLH1,
IP6K2, DRAM2, MGP, OR52L1, COL16A1, TTC9C, AIF1, PIP4P1, SACK1C, FMNL3, PYGL, HDAC3, PLEKHM1, LRRC8D, NPBWR1, PIGF, PMM1, ZFX, ARL2, MCM3, SLC5A2, TNS1, PI4K2B, TAPT1, RTL8C,
GRIPAP1, SCRN2, FANCD2OS, GBX2, ARHGAP30, ITGA10, C22orf23, LRRC73, SULT4A1, PNKD, ESD, PEX11A, GTPBP8, MIER2, IRGQ, ARID4B, CFAP68, CEP164, SH2D3C, PKD2L1, CD3E, PSMB7, LGR5, PCDHA2, CCM2,
ELL3, EXOSC3, CFAP161, MED21, SYTL5, DFFA, CDCA5, IGF2R, ATP6AP2, SART3, CCDC38, RPL7A, UQCR11, OR2C1, THOC3, CCR4, ZNF665, ABRAXAS2, ADTRP, SGSM3, NR2C1, SPESP1, HABP4, SNURF, FOXR1,
PSMB2, THTPA, NCOA7, PDZD7, DYNLRB1, PGAM1, ADAMTS6, SLC35F6, LTC4S, C9orf85, NXPE3, IKBIP, IRF7, TBX21, NOX3, BNIPL, TMC3, ARPC1B, HAO2, USO1, STK36, RAB13, LYG2, SPR, TRIM36,
LMBR1L, SLC25A42, NOD2, OGFOD3, FLII, CCNB2, CD96, NOL12, SRPRA, CHPF2, IMPG1, RASSF5, ETFDH, TTC28, GRAP2, APBB3, LNX2, ALDH5A1, MRPL58, GFPT2, TP53INP1, TRIQK, PDZK1IP1, SLC51B, MARS1,
SNX19, CASP8AP2, C6orf120, TRPM6, MTREX, TTLL7, SESTD1, TMEM225, CHMP2A, DAD1, SLC15A3, LRRC27, RAP2C, UQCRQ, KAT5, BEST2, NDUFV2, C16orf86, ZFP28, KATNB1, MGST2, SPRYD3, FABP12, TNNT3, TBCD,
PRPSAP1, CDC16, DDR1, NDUFB8, SLC38A1, USP49, KERA, RSU1, HES7, SLC20A1, HTATIP2, DEGS2, SYN1, SGO2, IKBKG, FBXO32, H3C8, DDX51, TRAPPC4, CAV1, PATL2, MAST4, NHERF2, CFAP74, HEATR6,
PNPLA6, DRC10, BICC1, NDUFB6, RPS11, CYTL1, PPP1R14B, MRGPRG, BCAT2, SH3BGRL, WFIKKN1, DPP6, HSPD1, DBP, CLSTN3, GEM, KIAA2013, MRPS34, PCDHGA11, ST8SIA4, EFCC1, VWC2L, TMEM25, IRAK3, VCPKMT,
APBB1, CHRNB3, THRSP, PELI3, ACTA2, ABLIM2, OLIG3, CPLANE1, SYCN, NODAL, KLHL25, DHX9, RPL17, TFPT, PTCD2, PCBD2, C2orf42, RPS6KL1, CD226, OXA1L, GABARAP, MEGF8, COL6A6, LRRC59, NOC3L,
CD93, KCNA6, SFT2D2, CAT, FAM216B, POU4F1, ATP6V1E1, SZRD1, SECISBP2, SLC9A5, CZIB, TAAR2, UQCRC1, ROR2, LRPAP1, C2orf81, AURKAIP1, SLC24A4, RAB1A, EID1, PEX11B, AP5Z1, XPNPEP2, IQCF1, ATP5F1A,
HUS1, KCP, EIF2S2, RNF145, ZNF827, LRP11, FBXW8, CNDP1, TFAM, RHAG, PLA2R1, IL17RC, OLA1, ZNF654, BDKRB2, CASTOR2, AKR1D1, GNG10, SMPDL3A, LY6G6D, TMEM184B, FBP1, HLX, MSH3, GREB1,
GKAP1, DQX1, WNT8B, RCBTB2, TEX30, CDKAL1, SLC7A6, STAB1, FJX1, CAPN3, DACT2, HACD1, NUS1, INTS9, BCAR1, TRIM27, PRSS36, RBFA, INTS4, RRP15, TAFAZZIN, SOX5, TSSK1B, NDUFA2, FMN1,
ETAA1, WT1, ELOVL6, TMEM237, ADCYAP1R1, DLX5, CHAD, ORC3, UBQLN1, GUCY2D, HPGDS, ATP10B, PREB, RPS17, TMC4, NKAIN3, ZNF687, FN3K, SNF8, TRIM31, MARCO, JAM3, MSH5, RBBP4, CD79A,
SKIC2, PLCL1, APOA1, CD7, GPR155, FA2H, AIFM2, PLEKHG3, SSR4, DGAT1, TARS2, IL1A, NDUFA6, PRG3, CD180, LRRN4, TLE6, CCDC169-SOHLH2, SMPX, CREBL2, VWA5B1, ITGA6, TAF4, POLG, PIK3CA,
STMN4, FOXF1, FCGBP, SPATA6, NIPSNAP1, PPY, HMOX2, MORN3, SASS6, ANO2, TAS2R41, NLE1, SEMA3B, RPS12, SLCO2A1, ATP5F1D, VAT1L, SGCZ, NMRK1, FRS3, EPS15, RFX6, PLAAT5, WDR45, C3,
ZC3H11D, PHLDB2, EIF4E2, SIN3B, TMOD2, FABP5, FGD4, DIO1, HTR2B, RNF115, MLXIP, UCK1, THAP2, TOR1AIP1, ATP8A2, IL5, GPX2, APAF1, RNF7, PGLYRP1, RUNDC1, RGL3, STX12, TSPAN17, L3MBTL3,
PRDM4, AKAP11, TPST2, SMTN, AICDA, GRAMD1A, ZFYVE19, CCDC134, EQTN, MRTFA, CNIH1, PLEKHB2, FFAR4, WNT9A, SLC25A22, CCDC34, UBXN1, PDXK, PRELID2, PGM3, ANKRD6, GARIN5B, RPL15, LIAS, TOR4A,
RPL14, MZT2A, TEX28, LRRC8A, KRT36, AOC3, ENAH, DUS1L, CTRC, PHB2, SLC25A24, AVPR1A, PABPC4, PTPRCAP, FNDC11, NAPEPLD, APC, KCNA3, SDF4, BARX2, MAVS, CHRNA7, CIAPIN1, NIPAL4, KRT35,
NAPRT, AMPH, FLOT2, NR1H2, REG3A, RNF144A, GLTP, TM4SF4, DNAI7, CD48, TM7SF2, CDC42EP5, CIBAR1, PCTP, THAP1, HAX1, CHODL, RPP14, ADCY3, CCR1, RND3, BABAM2, WDR70, ZNF597, PAQR8,
SLC30A9, OR2T6, INPP5F, ANKRD11, IMMP2L, GRIN3B, RPS7, ATP2C2, CCDC81, IGF2BP3, CTIF, KLF6, GEMIN5, OLIG1, BIN3, HGH1, C12orf56, FSD1, GYG1, CPSF2, RAB44, SMAP2, ITSN2, CASKIN2, DSC2,
FLNA, DCBLD1, TBC1D9B, CD248, VARS1, DNAJC6, SERPING1, ITIH5, PPIP5K2, OR10C1, PDCD1LG2, PRRG1, BRCA2, PRDM15, CPEB1, TAF1D, ABHD11, COG4, PIK3C2B, SNX4, KIF13A, UBE2O, ZNF667, ABHD4, DUOXA1,
CD69, IDH1, GAS2, ZC2HC1B, PCDHAC1, PSENEN, DENND6A, EIF2S3, CHTF18, CDYL2, POF1B, USP50, RTL5, HMOX1, RUBCNL, PLCZ1, TNK1, MRPL36, LAYN, KIF27, ACTR3, IL1R2, MAG, SACK1F, IRF9,
RAB11FIP5, WDR91, KCNRG, ASB13, GPHA2, PLET1, GGT6, POP5, ATP6V1G2, EDIL3, DNAJA2, SREBF1, ZNF358, CARHSP1, SERPINB1, LRSAM1, PEAR1, MIER1, RTL4, CCN5, SH2D6, SLC16A4, IPO7, IDS, NUCB1,
EMC10, CCDC184, CACYBP, EEF1E1, GTF3C4, SYCP3, IDH3G, TADA2B, TALDO1, TPX2, BIRC3, FARS2, ANKAR, PHETA2, CMTM4, RNF220, RBM34, TIMM29, HES6, MC4R, CAPN9, PBDC1, DAZAP2, ONECUT2, WIPF1,
GABPA, ADH7, CAMSAP3, AKNAD1, NHS, BCL2L13, DSC1, DDX39A, MED9, FBRS, UBE2Q2, MMP28, HDC, PHAF1, RIPK2, CSHL1, FBXL17, FASLG, LYSMD3, NSG1, AIRE, ZNF628, LEPROT, NKRF, IFNGR1,
IFT27, FASTKD1, MISO1, CEL, ALG1, DARS2, PRKDC, ALDH1A2, KCNK5, UNC119, PPM1D, MFN2, CXCL6, ADGB, TPCN1, PPP3R2, MSH6, LNPEP, NT5C, UBL5, TTPA, AGPAT3, ZDHHC22, KANSL2, ZNF48,
SLC6A15, MED26, SUOX, GFAP, ZNF319, CCDC117, YPEL5, SLC25A31, IL13RA1, PLSCR4, PRPSAP2, CYP4F2, RANBP3, SLC10A5, MOS, DNAJB4, FASN, TARM1, RETN, BCKDK, TPH2, SEC11C, CRYBA2, SINHCAF, CCL4,
RBBP8, C4orf51, CETN3, FASTKD2, USP13, ACTR1A, GHRHR, STOML2, CFAP97, RBP4, HELZ, TUBD1, QPRT, ADPGK, MAPRE3, DAO, GPRIN2, ENTPD7, SKIC3, OR10Q1, SCAP, SLC7A2, FAM170A, CLEC6A, KLHL32,
ERCC6L, RSPO2, ZNF235, ARMCX5, PRSS42P, LRRC42, HDGFL2, MOG, COG5, UBE4B, IGDCC4, WNT10B, PLA2G2D, TNNT2, AIMP1, MBD5, GNG3, ASF1B, SYAP1, CD302, TMOD1, MIEF1, IBA57, KLHL20, HSF2,
CDC50A, APC2, MCM8, CD46, PPP2R1B, TBC1D32, SETBP1, MASP2, TMEM190, RAB3IL1, TLR8, FGGY, ATP6V0A4, C10orf88, FKBP9, HCN4, NLRX1, ADAMTS17, PPP1R9B, COXFA4L2, UGT2B28, CRABP2, FBLIM1, DDX21, SMG5,
CD19, CRIPTO, TMCO1, NPRL3, APLP2, CTRL, TMEM128, EGLN1, DENND2C, NPEPL1, PPP4C, RPTN, HPF1, CYP1B1, NT5C1B, ACSL1, TESK1, CMTM3, PRRX2, OSBPL7, IARS2, PNPLA5, FBXO11, ZSCAN12, MLXIPL,
AQP5, DEPDC7, TIGAR, VIT, ERF, MTRF1L, TRO, ACAD8, MED4, TMPRSS11D, SGCD, IFI44L, KHSRP, KCNJ16, MCM2, ZNF711, DDI2, EIF4A3, NPFFR2, SFRP2, AKNA, ZNF750, SLC6A18, PRLHR, PKD1L1,
TUT4, SQLE, DCTN3, NDUFA7, KDM5D, NDUFA3, NCOA4, MED31, RPS13, MMP9, MSGN1, AKAP12, CYBC1, SACM1L, WNT1, NSD2, LEMD3, PRDX2, CFAP96, RIOX1, HOXD10, DLEC1, KDM4B, MRPS7, ALKBH3,
KIAA0513, PRKCSH, ZNF623, HDHD2, MAP6, CRYGS, SYNRG, RTL8B, AFF1, CDCA4, POLR3B, EZH1, COLEC11, SLC20A2, SCN4A, ACAT2, ADSS2, CRP, NEFL, USP20, ELAC2, CDC42BPB, NPHP4, NDUFB7, TSC22D1

Low expression (107):
- CCR2 (C-C motif chemokine receptor 2)
- S100A8 (S100 calcium binding protein A8)
- HR (HR lysine demethylase and nuclear receptor corepressor)
- EXOC3L4 (exocyst complex component 3 like 4)
- H2AZ2 (H2A.Z variant histone 2)
- PRPF8 (pre-mRNA processing factor 8)
- PLAU (plasminogen activator, urokinase)
- CLPSL2 (colipase like 2)
- SPINDOC (spindlin interactor and repressor of chromatin binding)
- PSMD4 (proteasome 26S subunit ubiquitin receptor, non-ATPase 4)
- C11orf68 (chromosome 11 open reading frame 68)
- SNTB2 (syntrophin beta 2)
- UCN (urocortin)
- ALPL (alkaline phosphatase, biomineralization associated)
- MRI1 (methylthioribose-1-phosphate isomerase 1)
- PER2 (period circadian regulator 2)
- CENPK (centromere protein K)
- RAG2 (recombination activating 2)
- SLC24A3 (solute carrier family 24 member 3)
- STAT6 (signal transducer and activator of transcription 6)
- CA12 (carbonic anhydrase 12)
- CHAT (choline O-acetyltransferase)
- PDZD11 (PDZ domain containing 11)
- SIGLECL1 (SIGLEC family like 1)
- SARS2 (seryl-tRNA synthetase 2, mitochondrial)
- DUSP3 (dual specificity phosphatase 3)
- CCL24 (C-C motif chemokine ligand 24)
- FHIP1B (FHF complex subunit HOOK interacting protein 1B)
- TCAP (titin-cap)
- PHC1 (polyhomeotic homolog 1)
- DUSP9 (dual specificity phosphatase 9)
- CD38 (CD38 molecule)
- CBR3 (carbonyl reductase 3)
- TRPA1 (transient receptor potential cation channel subfamily A member 1)
- DPH2 (diphthamide biosynthesis 2)
- SEMA3F (semaphorin 3F)
- SNAI2 (snail family transcriptional repressor 2)
- ACTRT3 (actin related protein T3)
- COQ4 (coenzyme Q4)
- TTC13 (tetratricopeptide repeat domain 13)
- DHTKD1 (dehydrogenase E1 and transketolase domain containing 1)
- MUC15 (mucin 15, cell surface associated)
- SLC17A9 (solute carrier family 17 member 9)
- LRRC43 (leucine rich repeat containing 43)
- PCED1B (PC-esterase domain containing 1B)
- MED12L (mediator complex subunit 12L)
- LEPROTL1 (leptin receptor overlapping transcript like 1)
- MADD (MAP kinase activating death domain)
- OLFML3 (olfactomedin like 3)
- FOXP3 (forkhead box P3)
- AGBL5 (AGBL carboxypeptidase 5)
- SLC39A7 (solute carrier family 39 member 7)
- NSG2 (neuronal vesicle trafficking associated 2)
- DLX3 (distal-less homeobox 3)
- EP300 (EP300 lysine acetyltransferase)
- PLEKHA2 (pleckstrin homology domain containing A2)
- LANCL1 (LanC like glutathione S-transferase 1)
- MTCL1 (microtubule crosslinking factor 1)
- LINGO3 (leucine rich repeat and Ig domain containing 3)
- CHRNA10 (cholinergic receptor nicotinic alpha 10 subunit)
- H2BW2 (H2B.W histone 2)
- SLC60A1 (solute carrier family 60 member 1)
- EFCAB6 (EF-hand calcium binding domain 6)
- LONRF3 (LON peptidase N-terminal domain and ring finger 3)
- NCAPH (non-SMC condensin I complex subunit H)
- PITX2 (paired like homeodomain 2)
- AREG (amphiregulin)
- SCARB1 (scavenger receptor class B member 1)
- IL23A (interleukin 23 subunit alpha)
- ARHGAP45 (Rho GTPase activating protein 45)
- ANKRD45 (ankyrin repeat domain 45)
- GET3 (guided entry of tail-anchored proteins factor 3, ATPase)
- SEC61A1 (SEC61 translocon subunit alpha 1)
- RUMY1 (regulator of UNG2 and MKLN1 interacting yippee protein 1)
- ZNF76 (zinc finger protein 76)
- VPS37B (VPS37B subunit of ESCRT-I)
- CNFN (cornifelin)
- HNRNPLL (heterogeneous nuclear ribonucleoprotein L like)
- TMEM59L (transmembrane protein 59 like)
- SYT1 (synaptotagmin 1)
- C7orf25 (chromosome 7 open reading frame 25)
- CD68 (CD68 molecule)
- DDX5 (DEAD-box helicase 5)
- ITFG1 (integrin alpha FG-GAP repeat containing 1)
- RARS1 (arginyl-tRNA synthetase 1)
- C3orf18 (chromosome 3 open reading frame 18)
- GNB4 (G protein subunit beta 4)
- RELA (RELA proto-oncogene, NF-kB subunit)
- HP (haptoglobin)
- CD200R1L (CD200 receptor 1 like)
- ZMYM6 (zinc finger MYM-type containing 6)
- TNXB (tenascin XB)
- PLEKHA4 (pleckstrin homology domain containing A4)
- IHH (Indian hedgehog signaling molecule)
- AKAP10 (A-kinase anchoring protein 10)
- FGR (FGR proto-oncogene, Src family tyrosine kinase)
- ARRB2 (arrestin beta 2)
- PPP3CB (protein phosphatase 3 catalytic subunit beta)
- AP3S1 (adaptor related protein complex 3 subunit sigma 1)
- TM4SF1 (transmembrane 4 L six family member 1)
- HOXA3 (homeobox A3)
- RASSF10 (Ras association domain family member 10)
- ACO2 (aconitase 2)
- VAMP7 (vesicle associated membrane protein 7)
- UQCC4 (ubiquinol-cytochrome c reductase complex assembly factor 4)
- RPL7 (ribosomal protein L7)
- PDXP (pyridoxal phosphatase)
